PRRX1 (paired related homeobox 1)
Homo sapiens, ChEA3 tissue library, circulatory

Content: genes co-expressed with the factor in samples of this tissue

Co-expressed genes (300):
SNAI2 PDGFRA EPS8 CLMP ADD3 LPAR1 YAP1 APPL2 DDR2 OSMR IL1R1 SOCS5 COL1A2 MAP9 CCDC80 HEPH MDFIC PRKG1 DENND2B COL6A3 B4GALT4 LGR4 RAB31 STAMBPL1 BICC1
CCDC89 SGPP1 CALD1 FBN1 LGALS3BP NEK7 MBOAT2 NID2 ALDH3B1 UMAD1 TEAD1 LAMC1 DIPK1A PPP3CB NR3C1 PKD2 PRR16 C1S ALDH1L2 ECM1 ADAMTS2 THBS2 GRAMD2B DTWD1 MYO1B
SMIM14 IRS1 ZHX3 PCYOX1 EBF3 COL3A1 MSX2 CCBE1 HDDC2 FAS COL6A1 SPRED2 MXRA8 COL6A2 BACE1 ACOX2 SHOX2 MAP1A SEMA3C LIMA1 ANKRD13A IGFBP6 VGLL3 SLC39A6 ASPH
ATP13A3 PCOLCE FAM8A1 BMPR1A CXCL12 CORO2B AP4E1 SPIN3 GLIS3 LHFPL6 KIFAP3 ZNF558 RMDN1 ITGBL1 VASN NT5C2 CCDC136 HGF BEND6 SCFD1 DEPTOR LARP6 UST IFT80 SH2D4A
MFAP5 RAB23 MR1 EHBP1 CLIP4 CLDN12 MAML2 CYBRD1 NT5C1B LNPK NHS LMO7 PCDHGC3 CYTH3 RECK AKT2 SNTB1 RAB7B GLT8D2 CTBS BAG2 TRAK2 AC098614.2 FRMPD4 NUDT12
CMKLR2 ADAMTS1 PRKCA BMI1 HSPA12A FKTN STS RNLS EPB41L2 TUSC3 CDK14 TPBG C22orf46P C1R TSHZ3 ADH5 MOXD1 CPS1 AKR1C1 TTC8 ARL1 PID1 NPR3 UGGT2 JRKL
NFIX URI1 AMMECR1 EGFR DPY19L3 KANK2 SSX2IP PSD3 HDHD2 OLFML3 HLCS FKBP9 HIF1A CREBL2 BMS1P3 LRRC17 ARNT2 FSTL1 PTPN13 NPTN FRS2 RAD23B SOWAHC B3GNT9 ARHGEF40
AHR DNAI3 GPR176 LURAP1L CALU SLC16A2 TEAD3 PDGFRB NIPAL2 PKDCC PTGFR L3HYPDH MEIS3 SLC22A15 PAMR1 SLC1A1 NDFIP2 FZD7 SERTAD2 HEG1 CPED1 MACROH2A2 SLC13A3 HSPB6 HS2ST1
HFE RNF112 FAM3C EBF2 ZNF334 LZTS1 CCDC8 ZFHX4 GATA4 C1GALT1 SGCE FAP PTGIS DOCK11 OSBPL8 NKIRAS1 SLC4A4 ZCCHC24 CREB3L1 PPIEL CATSPERT PCDH18 DCAF6 SERPING1 PIGK
C1orf198 COL1A1 CA12 GLIPR1 PCBP3 SDC2 CD248 RP11-29H23.5 ARRDC4 SPRED1 ZKSCAN7 STXBP5 SEC16B STRADB MAP4K3 C14orf132 SLC14A1 RTL9 SATB2 CD68 SNX33 ADAMTS15 ARHGAP42 UGP2 FAM168A
VCAN COPZ2 OLFML1 PCDHGA12 BLTP3B TXNDC15 SMIM10L2B CNST DEPDC7 MRAS SNX24 TTC3P1 CFH RNASE4 CDC14B RP11-397J20.1 CYB5R2 EDIL3 PCOLCE2 MAN1A1 STAM ZKSCAN8P1 MRGPRF PIANP SFRP1
SMIM10 HCG22 TICAM2 UGCG EVC FST AZI2 COL5A2 C3 AC016577.1 KCNK2 SLC35B3 GALNT5 LMLN PRCD TMEM131 MYH13 SETD7 SERPINI1 PROS1 DLG3 TGFBI CACNA2D1 GLI2 ITGA7
